Organism: Homo sapiens
Source: ChEA3 tissue library, hematopoietic
Content: genes co-expressed with the factor in samples of this tissue

Co-expressed genes (300):
RP11-66B24.3, PSG7, FABP4, MIPEPP1, RPS10P28, ACKR5, GPIHBP1, CYTH2, MUS81, CCL14, NHS, ACR, FZD1, EFNA1, COQ10BP2, PDE8A, PSG1, MATCAP2, ARHGAP26, DNASE1L3, WSCD2, BTNL9, HECW2, RP11-299L17.1, DNAI2,
DENND2D, PALMD, MADCAM1, NR2F2, LA16C-60G3.7, ACTN1, KMT2E, MAPK8IP1, FBXO25, RP4-673D20.6, HEATR3, EIF5, SHANK3, DUSP8P5, TUT1, DUSP6, CCDC152, C22orf42, RP11-290L7.3, PPP1R8P1, CFAP206, RP4-738P11.4, NOTCH2P1, CD300LG, ARRDC4,
KLHL17, NLK, ZACN, AOC3, PHF2, PPP1R35, PLPP3, NR2F1, ARHGEF15, GTF2IP4, MAN1A2, TSPAN12, AC255361.1, GS1-44D20.1, CTTNBP2, TEAD4, PLPP1, ANKRD20A4P, CEP290, PCDHB3, PES1P2, GALNT18, KIAA0753, FAM78B, FAM167B,
CFAP184, SNRPGP9, S100A16, DENND4B, SNRK, CYP27A1, CLDN5, RPS15AP18, TM4SF18, BMP2, SLC39A1, NF1P6, PSG6, CXADR, EFNB2, TMEM255B, NLGN2, IL33, UQCC2, UCK2, ADPRH, SNX9, FDX1P1, SEPTIN11, SCAPER,
CCL15-CCL14, SYS1, PDK4, RP11-526D8.11, TAS2R30, C2orf72, C7, RASIP1, PDCL3P5, TM9SF1, RP11-112N23.1, ZNF146, TMEM204, TAF9, OR6R2P, NIPSNAP2, IQSEC3, EPM2AIP1, QSOX1, PHF1, HERPUD2, ABHD6, RAPGEF5, ZNF324, CD4,
DMRT1, ASLP1, MRFAP1, SEMA3A, AC000041.8, NLRP1, TEK, PCYT1A, SLC27A4, FUNDC2, LYLDT1, PET100, POLK, SCN4A, ESRP2, ULBP1, MAPK12, ZNF787, ZFY, IL7R, MICAL3, DIXDC1, ATF4, SLC3A2, FBL,
ANP32A, ALPK3, PSG4, AP3D1, PDZD4, KLF4, FLNB, TSHZ3, PRP4K, CTSL, KASH5, RP1-273G13.1, YBX3, SCAMP1, CSK, OR7A5, ZNF460, RPS10P14, UBE2G1, KALRN, CTD-2206N4.4, CES1P1, CABLES1, TSPYL4, ADGRF5,
GDPD5, RP11-488L18.4, GPR107, GPAA1P2, DCAF7, SHOC1, FHOD1, FKBP1A, CCDC33, JUND, DDI2, NRP2, BTBD7P2, NFKBID, PGAM1P12, RP11-268I9.4, RWDD1, DIP2A, RPL32P3, IDE, OR8S1, TOMM40, PAK2, UCHL5, ARSJ,
HMGN1P4, AE000658.25, KCTD7, NCBP2AS2, RP11-292B8.2, C6orf141, ADGRD2, ADGRL2, KCTD20, SENP5, RYK, ZFP36L1, CLPS, INAFM1, TAF15, EPB41L1, ATE1, MGAT4B, KDR, KLHDC10, HNRNPD, SH3BP5, ALS2CL, HNRNPA3, COG6,
TFDP3, RING1, RP11-603B24.1, GNG11, LRRC70, EFCAB7, STXBP6, RAB17, HNRNPUL2, CCDC158, SENP3, ANKRD9, DYNC2H1, EXOSC8, CTC-308K20.3, SHC1, ZNRD2, SCRIB, SCN1B, RNF44, YWHAG, ANKRD53, RP3-468K18.5, NLRP6, MRC1,
CCL16, STX4, ANAPC10, RP11-260N14.1, OTUB1, SYF2, FOSB, TRA2B, NAALAD2, ANKRD65, HNRNPA2B1, ZSWIM6, SLC66A2, SMARCA1, MAFB, GPR173, NOBOX, COL21A1, TNFSF13, GSK3A, CHAMP1, NPM1P22, CREBZF, EXOC5, LNX1,
NUCLEOLIN, RBBP9, CCAR2, TFE3, HNRNPUL1, ATP2A2, DEK, PTBP1, RPP25, TCEAL1, ACTR2, YBX1, PPP2R5A, TEX101, FAM168B, MECP2, P3H2, C11orf96, GTF2I, DYNLL2, GNG12, ARF3, SRSF1, SPAG9, RNF169

Transcription factor: UBP1 (upstream binding protein 1)
